Disease: Dyscalculia
Species: Homo sapiens
Database: DisGeNET, all sources
UMLS: C0869474
Class: Mental or Behavioral Dysfunction

Score 0.1 to 0.3 (18):
- CACNA1A (calcium voltage-gated channel subunit alpha1 A)
- FUS (FUS DNA/RNA binding protein)
- GRN (granulin precursor)
- HNRNPA1 (heterogeneous nuclear ribonucleoprotein A1)
- HNRNPA2B1 (heterogeneous nuclear ribonucleoprotein A2/B1)
- MAPT (microtubule associated protein tau)
- PSEN1 (presenilin 1)
- SRY (sex determining region Y)
- VCP (valosin containing protein)
- SQSTM1 (sequestosome 1)
- PNKP (polynucleotide kinase 3'-phosphatase)
- TARDBP (TAR DNA binding protein)
- CHMP2B (charged multivesicular body protein 2B)
- TBK1 (TANK binding kinase 1)
- TREM2 (triggering receptor expressed on myeloid cells 2)
- TMEM106B (transmembrane protein 106B)
- C9orf72 (C9orf72-SMCR8 complex subunit)
- CHCHD10 (coiled-coil-helix-coiled-coil-helix domain containing 10)

Score below 0.1, mostly text-mined (2):
- APP (amyloid beta precursor protein)
- TERT (telomerase reverse transcriptase)
